Organism: Homo sapiens
Source: ChEA3 tissue library, heart
Content: genes co-expressed with the factor in samples of this tissue

Co-expressed genes (300):
ZNF460, BIRC6, ZNF543, TULP4, ERCC6L2, ZNF490, GDAP2, ZNF772, CEP192, MYO9A, WDFY3, PUS7L, ZBED6, ZNF780A, ATAD2B, MFAP3, ZNF470, INO80D, GPATCH2L, RP11-9J18.1, ZNF141, DYNC1H1, ZNF268, ZNF426, CEP350,
VCPIP1, MYCBP2, HSPD1P11, ZNF788P, SMG1P3, SETX, NRIP1, NBAS, TBC1D32, ZNF557, POMK, RAPGEF6, ANKRD36C, TTC21B, ZNF483, DENND4C, ZNF81, ZNF451, MCM9, ZNF829, AC000367.1, ACVR2A, ZNF549, TMEM33, FAM151B,
SMG1P5, POLK, MCPH1, AL109923.1, REV3L, HERC1, ZNF283, ZNF254, ZNF546, DNAI4, MKLN1, ARFGEF1, SCAF8, ZNF548, RGPD8, ZNF595, PTPRG, SMG1P1, CCDC171, ATM, KIAA0825, CDKAL1, ZNF562, DMXL2, USH2A,
LRRC58, BDP1, METTL25, STXBP4, FNIP1, ZNF790, ZNF91, AKR1E2, SLC60A2, FANCC, APC, EFCAB6, AL023806.1, GNB4, MLH3, CCDC7, PDE10A, GPR137C, FAM227A, ZNF644, TRPM7, ZFX, SACS, STK3, HELB,
EFCAB13, AGO3, MACF1, HECTD1, PRELID2, SENP5, ZNF782, USP6NL, ZNF407, RLF, MAP3K2, SIGLEC8, BLTP3B, ZNF17, ZNF28, ZNF551, OTULIN, BLTP1, ANKRD36, MTO1, ATF2, ZNF674, RP11-632K20.7, CNTLN, PHLPP2,
TPH2, UBR5, POFUT3, RANBP2, ZBTB41, KIAA2012, WRN, RP11-226E21.4, ZNF518B, EDRF1, METTL6, KIF6, RP11-603K19.1, NCMAP, ZNF44, AKR1B15, SMAD2, MORC3, CHD9, NUGGC, ZNF736, ERVW-1, CENPC, TASOR, SMAD5,
PIK3R4, FAM135A, NBEAL1, IGFL4, INVS, CCDC144BP, ZNF573, LNPEP, LIN7C, IKZF2, CRYBG3, ZNF708, EFCAB3, ARFGEF2, ZSCAN20, RP11-474L11.5, KRABD5, TBC1D31, UHRF2, RP11-47I22.4, STAG1, VPS13B, AC073052.1, RDH16, KLRD1,
BACH1, ZNF519, RALGAPA1, ZNF615, ZNF776, KLF12, HNRNPA1P54, LRRC37A15P, NUFIP2, CDKL5, ZMYM4, HYCC2, CTCFL, ZC3H12C, ZNF236, CCDC88A, ZNF625, AHCTF1, RANBP17, ITGB8, ZNF717, ARHGAP5, ADAM32, POU5F2, ASH1L,
RP11-631M6.3, CEP152, GUSBP9, MDM2, PIK3C3, WDR36, JMJD1C, LMBR1, PCDHB11, ZNF623, ZNF527, RBMS3, ZNF737, ZNF26, NXNL2, CCDC30, ATP11B, RPL3P6, LONP2, ZNF614, AP004290.1, BTBD8, SLC25A53, ZBTB8B, INTS2,
RORA, SSTR2, TNRC6B, DDHD1, ZBTB1, KRT18P31, AHNAK, SRGAP1, NOTCH2NLA, CCDC18, ANGEL2, GUCY1A2, LCORL, ZBTB35, DYNC2H1, EFHC1, RICTOR, SPG11, KCNB1, CREB1, ZNF250, LTN1, DDX6, RP11-453N18.1, PCDH9,
FGD4, PFN1P2, RELL1, KRIT1, ZNF510, TAS2R30, GS1-124K5.2, SRFBP1, VPS13C, BRAF, LRP6, USP8, ZNF480, APOL4, PCNX1, ZNF680, RP11-176H8.1, ZNF442, ZNF37A, MEGF11, KAT6B, ANKAR, ZNF726, PCDHA4, USP34,
PTAR1, TMPPE, RP11-506H20.2, TMEM212, LAMA2, MRPL42, GPATCH2, RP11-578F21.1, FOXN2, ZNF333, ZBTB3, CLPB, BTBD3, MAP3K4, LRRTM2, MIER3, NPM1P26, RALGAPA1P1, SERPINA10, UTP20, PDS5B, CEP170, LPP, NRP1, SNX13

Transcription factor: ZNF805 (zinc finger protein 805)
